cytoplasmic
Homo sapiens, Harmonizome dataset Phosphosite Textmining Biological Term Annotations

Set type: biological term
Association: protein-biological term associations by occurrence of biological term in abstracts of publications describing phosphosite on protein
Measurement: association by text-mining

Genes (707):
AATF, ABCA1, ABCA4, ABL1, ACACA, ACE, ACO1, ACTN1, ADAM12, ADAM15, ADAM17, ADAM22, ADCY6, ADD1, ADD2, ADRA2A, ADRB2, AGER, AGTR1, AGTR2, AHCYL1, AHNAK, AHR, AK7, AKAP12,
AKT1, AKT1S1, AKTIP, ALOX5, AMPH, ANP32B, ANTXR1, ANTXR2, ANXA2, APBA2, APC, APLP1, APLP2, APP, AQP2, AQP4, ARHGAP35, ARHGAP5, ARRB1, ASGR2, ASIC1, ATF1, ATF2, ATF4, ATF7,
ATM, ATP6V1A, ATP7A, ATR, ATXN1, AVPR2, AXIN1, AXL, BACE1, BACH1, BAD, BANP, BASP1, BCAM, BCL2, BCL2L11, BCR, BDKRB2, BIK, BNC1, BORA, BTK, C5AR1, CABP1, CABS1,
CALD1, CALM1, CAMK2A, CANX, CARM1, CAV1, CBL, CCDC50, CCNB1, CCND1, CCND2, CCNE1, CCR5, CCT2, CD163L1, CD19, CD1D, CD200R1, CD22, CD226, CD247, CD28, CD300LB, CD300LF, CD33,
CD3E, CD3G, CD4, CD40, CD44, CD46, CD5, CD6, CD74, CD79A, CD84, CDC25C, CDC6, CDCP1, CDH1, CDH2, CDH5, CDK1, CDK2, CDK5, CDK5R1, CDK5R2, CDK6, CDKN1A, CDKN1B,
CDKN1C, CEACAM1, CEACAM3, CEBPB, CFL1, CFTR, CHEK1, CHEK2, CHRNA4, CHRNA7, CHRNB1, CHRND, CHUK, CIITA, CKAP4, CLASP2, CLDN1, CLDN2, CLDN4, CLDN5, CLIP1, CNN1, CNN3, CNP, COP1,
COPS6, CPEB1, CREB1, CRK, CRTC2, CRYAB, CSF1R, CSF2RB, CSF3R, CSPG4, CSRP1, CTLA4, CTNNB1, CTNND1, CUL3, CXCR4, CYCS, CYP2E1, CYSLTR1, CYTH1, CYTH2, CYTH3, DAG1, DAPK1, DAPK3,
DAXX, DBNL, DCP1A, DCTN1, DCTN6, DEF6, DES, DGKA, DLG1, DRD1, DRD2, DSP, DTNB, DUSP9, DVL2, DYNC1I1, DYNC1LI1, DYNLT1, DYRK2, ECE1, EEF1A1, EEF2, EFNB1, EFNB2, EGFR,
EIF2S1, EIF4E, EIF4EBP1, EIF4ENIF1, EIF6, ELAVL1, ELF3, ELK1, ENG, EPB41, EPHA2, EPHA3, EPHA4, EPHB1, EPHB2, EPHB6, EPOR, ERBB2, ERF, ESR1, ESR2, ESRRA, ESRRG, EZR, F11R,
F2R, F3, FADD, FASN, FCGR2A, FCGR2B, FCGR2C, FCRL4, FCRL6, FES, FGFR1, FGFR2, FGFR3, FHIT, FHOD1, FLI1, FLII, FLNA, FLRT1, FLT3, FLT4, FOS, FOXG1, FOXO1, FOXO3,
FPR1, FSCN1, FURIN, FXYD1, FYN, G3BP1, GAB2, GABBR2, GABRG2, GATA3, GATA4, GFAP, GGA1, GHR, GIT1, GJA1, GJA4, GJD2, GLI1, GLP1R, GLRB, GP1BA, GP1BB, GPHN, GPSM3,
GRIA2, GRIK2, GRIN1, GRIN2B, GRM3, GSK3A, GSK3B, GSTA4, GTF2I, GUCY1A1, H2AX, H3C1, HABP4, HAVCR1, HBEGF, HCLS1, HDAC5, HDAC6, HDAC7, HIF1A, HMGB1, HNF4A, HNRNPD, HNRNPK, HSF1,
HSP90AA1, HSPA5, HSPB1, HTR3A, HTT, ICAM1, ICAM3, IFNAR1, IFNAR2, IFNGR1, IGF1R, IGF2R, IKBKB, IKBKG, IL10RA, IL13RA1, IL1R1, IL21R, IL2RA, IL4R, IL6ST, IL7R, IL9R, ILF3, ILK,
INPPL1, INSR, IRF2BP2, IRF3, IRF7, IRS1, ISCU, ITGA3, ITGA4, ITGA6, ITGAL, ITGAM, ITGB1, ITGB1BP1, ITGB2, ITGB3, ITGB4, ITGB7, ITPR1, ITPR3, IWS1, JAK1, JAK2, JUN, JUND,
KALRN, KCNA2, KCNAB2, KCNB1, KCNJ1, KCNJ11, KCNJ3, KCNK18, KCNK2, KCNN4, KCNT1, KDELR1, KDR, KEAP1, KIF20B, KIF2C, KIR3DL1, KIRREL1, KIT, KLC1, KLC2, KLRC1, KPNA2, KRT18, KRT8,
KSR1, L1CAM, LAT, LATS2, LBR, LCK, LEPR, LGALS3, LIFR, LILRB2, LIME1, LIMK1, LIMK2, LLGL1, LMNB2, LNPEP, LRATD1, LRP1, LRP2, LRP4, LRP6, LRRK2, LTB4R, LY9, LYN,
M6PR, MAP1LC3A, MAP2K1, MAP2K2, MAP2K4, MAP3K11, MAP3K14, MAP3K7, MAPK1, MAPK10, MAPK14, MAPK3, MAPK4, MAPK8, MAPK8IP3, MAPKAPK2, MAPKAPK5, MAPT, MARCKS, MARK3, MC2R, MCAM, MDM4, MEF2A, MEF2D,
MEFV, MET, MEX3B, MFF, MIP, MITF, MKNK1, MLXIPL, MME, MMP14, MPIG6B, MPL, MPZ, MS4A2, MSN, MTMR2, MTOR, MUC1, MUSK, MYBPC3, MYC, MYL12B, MYO5A, NCAM1, NCOA3,
NCOR1, NDEL1, NECTIN2, NEUROD1, NFASC, NFAT5, NFATC1, NFATC4, NFE2L2, NFKB1, NFKBIA, NFKBIB, NGEF, NKX2-5, NOS3, NPHS1, NPM1, NPR1, NR0B2, NR1D1, NR1H3, NR1H4, NR1I2, NR1I3, NR2F6,
NR3C1, NR4A1, NR5A1, NR5A2, NTRK1, NTRK2, NUP210, OCLN, OLIG1, OPRD1, OPRK1, OPRM1, OSMR, P2RX2, PA2G4, PACS1, PAG1, PAM, PARN, PCGF6, PDCD4, PDGFRB, PEAR1, PECAM1, PFKFB1,
PGR, PGRMC1, PILRA, PIM1, PIN1, PIN4, PKD2, PKM, PLA2G4A, PLAU, PLCG1, PLCL1, PLIN1, PLN, PODXL, POLR2A, PPARG, PPARGC1A, PPP1R12A, PPP1R14A, PPP1R1B, PPP2CA, PPP3CA, PRDX6, PRKAA1,
PRKAA2, PRKCA, PRKCB, PRKCD, PRKCG, PRKD1, PRKD2, PRL, PRLR, PROM1, PSMA2, PTBP1, PTH1R, PTK2, PTK2B, PTPN1, PTPRA, PTPRC, PTPRE, PTPRR, PTRH2, PVR, RAC1, RACK1, RAF1,
RANBP2, RANBP3, RARA, RASA1, RB1, RBCK1, RBM4, RBX1, RDX, REEP4, RELA, RELB, RET, RHBG, RHO, RHOA, RLIM, RNF11, ROBO1, RORA, ROS1, RPS27, RPS6, RPS6KA1, RPS6KA4,
RPS6KB1, RPS6KB2, RYR1, RYR2, SAMD4B, SCN1B, SCN5A, SCN8A, SDC1, SDC2, SDC3, SDC4, SELP, SET, SFN, SGK1, SH2B2, SH3BP2, SHC1, SHC3, SIGLEC10, SIK1, SIK2, SIRPA, SIRT2,
SLAMF1, SLC10A1, SLC12A1, SLC12A5, SLC18A3, SLC24A2, SLC2A2, SLC4A1, SLC4A3, SLC6A3, SLC9A1, SLC9A3, SLC9A5, SLITRK1, SLN, SMAD1, SMAD2, SMAD3, SMAD4, SMAD9, SMN1, SNAI1, SNAP23, SNCA, SNCAIP,
SORL1, SOS1, SOX9, SPN, SRC, SRF, SSB, SSTR2, STAMBP, STAT1, STAT2, STAT3, STAT4, STAT5A, STAT5B, STAT6, STIP1, STK11, STK17B, STK38, STK38L, STK4, STMN1, STMN2, STOM,
STX17, SYK, SYN1, SYNGAP1, SYP, SYT1, TACC3, TACSTD2, TARDBP, TBL1X, TBL1XR1, TEK, TFRC, TGFBR1, TGFBR2, TGFBR3, THOC5, THRA, TIGIT, TJP1, TLK1, TLR3, TNFRSF1A, TNFRSF1B, TNIP1,
TNP2, TP53, TP73, TRADD, TRAF2, TRHR, TRIM32, TRIP6, TRPM4, TRPV1, TSC2, TYR, UBE2J1, UNC5C, UPF1, USP10, VAMP2, VAMP7, VASP, VIM, WAS, WASL, WEE1, WWOX, WWTR1,
YAP1, YWHAB, YWHAZ, ZAP70, ZBED3, ZFP36, ZWINT
